# retrograde protein transport, ER to cytosol

Organism: Drosophila melanogaster
Source: Gene Ontology annotations
Aspect: biological process
Evidence codes: IBA biological aspect of ancestor

The directed movement of unfolded or misfolded proteins from the endoplasmic reticulum to the cytosol through the translocon.

Genes annotated directly (3):
- CG12010 (uncharacterized protein): involved in, IBA
- CG13887 (uncharacterized protein): involved in, IBA
- TER94 (Transitional endoplasmic reticulum 94): involved in, IBA

Identifier: GO:0030970
Synonyms: protein dislocation from ER; protein retrotranslocation, ER to cytosol; retrograde protein transport, endoplasmic reticulum to cytosol
Parent terms: is a protein transport; part of ERAD pathway
